Set: Simple lobule, molecular layer
Species: Mus musculus (genes given as human orthologs)
Database: Harmonizome dataset Allen Brain Atlas Adult Mouse Brain Tissue Gene Expression Profiles
Set type: tissue
Association: gene-tissue associations by differential expression of gene across tissues
Measurement: gene expression by in situ hybridization

High expression (1335):
MLPH, MYBPC3, FGF7, SYBU, CXXC5, NAA30, POLR3GL, VAMP7, RAB21, MPEG1, ADRA2C, SUZ12, TMEM132A, GIT2, CKAP4, MROH9, AHR, MEGF10, LRRTM3, DVL2, LHPP, COL18A1, SYT12, HEATR5B, CCNT2,
ANXA6, OPN3, HEPACAM, FAR2, VPS37D, PMM2, KCNC1, MYADML2, PES1, ROBO3, TMEM41A, TMEM59L, ASRGL1, IQGAP3, PIM1, PTPN2, HNRNPM, NDUFB7, TNC, TTPA, PPM1B, SMG1, GPR33, SPHK2, ACSBG1,
DCTN1, ASPH, HECTD4, EXPH5, ZNF846, PIEZO1, HK2, ANKRD53, SLC66A2, PAGR1, PIWIL4, GALNT13, SRI, DOT1L, SRGAP2, ZNF687, GDPD1, UPK1A, BHLHA9, PALM, GALE, NEK2, UNK, ZNF583, ATP2B3,
PDE5A, ELAVL3, SHPK, ELOVL4, CRTAM, FRS2, SLC46A1, CNOT3, CNR1, HACD1, PCED1A, CCL13, HAUS5, ARHGAP5, LURAP1, TRIM3, FCGR1A, PTPN21, POLR3K, DUSP10, THRAP3, GIPC2, ZNF219, KITLG, ITFG2,
PTPN22, RXYLT1, GAREM2, CNBP, MAPK8IP1, PPP6R2, VPS36, MID1IP1, STK17B, WNK2, PTPRR, UBL7, ODF2, PRM3, LEMD2, RBM39, GRID2, ACKR1, H1-0, TBC1D22B, AIG1, ZNF322, PPP2R5B, VMAC, PPP6R1,
PRAG1, PARP6, STRN3, JMJD1C, PNPLA3, INTS12, ATN1, ITPRIPL2, RALY, SLC7A8, XRCC1, ZMIZ1, PIK3R3, ARHGAP26, THOC7, ADAM11, PCGF2, KCNK10, PLEKHD1, WIZ, RPGRIP1, DDX46, RGL3, LHX1, EMC7,
PLXDC1, FABP2, GPR63, LY6D, ADAMTS4, TFF1, RIMS2, SLC35C1, PLEKHG6, EFHB, CDH18, INPP4A, ZNF710, MS4A1, SMARCD2, SPRY3, KCNIP1, KAT6A, AVEN, PRKG1, BANF1, RPS6KA1, INPP5E, NEUROD2, PLPP6,
NHERF1, POGK, EXOC3L2, ARFGAP1, RASA3, ZBTB44, PEPD, B3GALNT2, HERPUD2, STAP2, RDH11, SLC24A4, PCDHGA8, SLC12A3, PCDHAC2, THOC2, LIPN, COMMD7, TJP2, MMP25, MTG2, CEP72, PTPRM, SPSB1, INSM1,
SLC4A4, PAN2, ZDHHC14, SLC9A3, TIGD5, ATXN7L1, MED12, RUNDC3B, CLEC16A, TIPE2, PRSS57, PLCH2, TOMM40L, ZFPM2, NTN1, ORAI3, RRP1B, RICTOR, NFIC, VSIG4, PLA2G2F, PSPC1, NFIA, PAXBP1, CDC42EP4,
SKI, GPR137C, MAN2A2, UPK2, BCAR1, IER3IP1, FOXP4, ZNF775, METRN, FOXN4, RNF19B, NCK1, CEP76, POU4F2, THEM4, PCP2, TMEM266, ERC1, LGI4, PTCHD4, RAD9A, ECE1, ITCH, CDC42EP1, NWD1,
TIMP4, NR1I2, SMARCD1, SYNDIG1, GRIN2C, PFAS, MRPL53, PHACTR3, MTSS1, LCAT, RPTOR, BRPF1, KCNT1, WSCD2, PELP1, FGF1, KATNB1, CIZ1, TREH, TOLLIP, WASF2, CYTH3, ROCK1, PTPRZ1, IMPDH1,
NT5M, LAMTOR1, SDF2L1, KCTD2, ZNF12, ANKLE2, SLC41A3, GPRC5C, SNAI1, CHML, KIRREL3, MPZL1, INSM2, MADD, SETD2, LIN7A, EEF1AKMT1, RBM20, TTLL5, RAB43, GNG13, ST3GAL2, TSPAN9, POP4, SLC16A11,
PCBP4, KIF13A, PI16, DIPK2A, PCSK6, LALBA, LGR4, SCNM1, RHBDL3, TCOF1, GSAP, TRIL, ARHGAP33, DIDO1, PCDHGA1, PRR29, RAI2, SLC9A5, SPTB, PSD2, HELZ, ARAP1, FMOD, PWWP2A, DPP6,
SHANK3, THAP12, TMEM91, PLEKHO2, UBASH3B, CHD7, HOPX, CCND1, PLA2G4E, CNTN6, B3GNT5, HES3, DAP, HIPK2, VGLL3, RASAL3, ATP2A3, LOC100507656, PRDM16, ARHGDIB, CHD8, TRIOBP, HOMER3, MNT, LDB1,
PFKFB4, MTUS1, GLDN, TMEM145, FERRY3, PYCR1, AKT2, TEP1, CBLN3, RGS8, SEBOX, DGKD, TMEM174, GPR132, PCDHGB6, INPP5B, APPL2, CCNI, ZBTB46, PCDHGA7, SLC1A6, CDK5RAP2, FOXK2, RAPGEF4, IRF5,
CADM3, CYP4F12, SH3GL2, PDX1, DEF8, VPS13B, MTCH2, CA4, TRAPPC6A, KRT27, TEX261, SELENON, NEURL1, KIT, CPSF7, FOXP3, SNAI2, FGD3, SYTL3, ARHGAP31, MAX, NUMB, RNF43, PRUNE2, LNX2,
CD300A, SMOX, UBTF, CHN2, ABL1, SERINC2, ALPK2, CDH15, DUSP5, TESMIN, PSD3, LRCH4, ATL2, FKBP5, CLDND1, TFAP2B, CAMKK2, NEUROD1, CASQ2, LRP8, SON, AFF1, ARAP2, PPP1R10, OR51E1,
PPP1R18, TRPC3, SNRK, CYBB, PDE9A, GABRA6, KHNYN, IFNGR2, ETV1, RMDN3, NAT8B, MLLT6, HOXD13, CUL3, ZNF717, PSCA, ABRAXAS1, PHACTR4, ZIC2, TRIM54, BTBD3, MMP24, CCDC137, IFTAP, CERK,
AMELY, MESP2, HBEGF, GFY, MPP7, OTOG, GFM2, SFXN5, DNM3, FUNDC2, DPF3, PCDHGB2, JRKL, DENND4C, KCNIP4, GOLGA7B, LRIG1, RMND5A, ECHDC1, CCDC92, SVIL, SIX2, TLNRD1, GATAD2A, TMEM45A,
RFX4, SIK2, RPP25L, MRPL9, SLC22A4, PPDPF, HSD11B1, PPP1R17, PCDHGA2, ANK3, KLRG2, GPR180, SEC61A1, POU2F1, NOBOX, AP1AR, NUP107, GPC6, DAB1, AMER3, PEX13, FAAP100, EDNRB, MPIG6B, FAM107B,
TXLNB, ZNF641, EPPIN-WFDC6, TNFRSF13B, TMEM89, ICMT, TMC8, KBTBD2, KY, EVA1C, TSPAN11, DAO, SUSD6, ZNF777, IL2RB, SLC1A3, A4GNT, ZFP36L1, DGKZ, ANKLE1, FZD7, WDR82, FAM135B, SDC3, HTRA1,
ZRANB1, GSTM5, ATF5, COMMD3, SLC25A18, NSMCE4A, CEP126, IL16, BRMS1, SNED1, CALHM2, PPP2R2C, SLC25A46, PATL1, VPS9D1, OPRD1, FOXA2, ERRFI1, LIN28A, SNRNP200, SERPINB9, SFR1, TATDN2, AUTS2, TMEM109,
CALB2, GDF10, CTHRC1, EXTL2, ISX, SPECC1, CFL1, PLA2G2E, POU5F1, TBX10, SEC14L2, SEPTIN2, CRTC2, HMGCL, DEGS1, SLC6A17, TMEM243, ST8SIA2, JUP, RIMS1, CDH22, LAPTM4B, HTR1B, PREX2, PHF21A,
E2F8, RPRD1B, CD28, DNAL4, RO60, DNAJC12, EPB41L1, RELN, LPO, SHPRH, HPCAL1, EN2, NUP188, ROR2, NLRP10, NYAP2, POLR1B, USP28, RAD21, PITPNM1, CD37, CPSF4L, MIA3, ASTN2, PDHX,
GLDC, COL5A1, SLC6A1, CRKL, USP36, ITGB1BP1, GJA5, GLI1, PHC2, APH1B, SLC20A2, HOXD12, CARD6, MUC6, SYNE1, NPAS3, ADCK2, FAM78B, C6orf136, PRDM14, GSKIP, ARHGAP20, PKP3, SUN1, MCMDC2,
MRPL17, CNKSR3, ABLIM1, ALS2, XYLB, MPP3, CXCL14, TTLL4, TMEM64, HDAC8, PHF10, PRRG1, TM6SF1, PEX10, NKAIN1, SRRT, RBM8A, SH2B1, PREX1, DIPK1B, EDEM3, TPST2, SESTD1, KIAA0513, CD200R1L,
UBN2, GRM4, GLB1L2, CDC42BPA, PLAG1, NFE2, TLCD3B, PAQR6, MCC, STAC, MTCL1, MYORG, SPACA9, SPATA31G1, BOC, PDCL, MUC20, TESC, TMEM150B, PCDHGA5, CELF4, YKT6, PTAR1, NFATC4, TEX13A,
LXN, CCDC125, SOWAHD, SVEP1, KRT35, KRTAP13-2, CIRSR, CEP295NL, LPAR2, TAF1C, SPHKAP, CD70, PCDHGC3, BANP, LYRM1, IFFO1, HEY2, CRX, RECQL, C1orf21, DPPA2, SLC22A15, ZIC1, ACOT2, PXN,
ARFRP1, NR6A1, KCNA6, FAM107A, NAV2, MICALL1, SHISA6, KLF5, CCPG1, H4C16, MRPS25, PHF3, WDR36, CORO2B, FOXD3, TRIO, TMEM47, CREG1, PAX6, RAPGEFL1, RGMA, PLA2G5, GOLGA1, IGLON5, KLF3,
LRRFIP1, GRIK2, OR51B6, CBLB, HEATR5A, ARHGEF26, TREML1, KANK2, ZNF282, SCRN1, PHF5A, RCAN3, COA5, LRRC20, DPY19L3, RNF185, RORA, LINGO3, EBF1, GPAM, POLR2E, IGF2BP2, SERF2, APOH, PIGS,
PRKX, PTGIR, SLC25A40, HK3, TCF20, COL27A1, KLF4, CHGB, CDK16, METAP2, SLC25A19, KCNN3, EHD2, STXBP5L, WNT3, KCNK13, SUMO2, PDP2, SLC6A6, GDNF, ZNF521, SLC7A10, GAL3ST3, HOXC12, BTG1,
WIPI1, RAF1, CHRNA1, CNTFR, ST6GALNAC4, DLL4, FAM117A, KHDC4, SIKE1, BNIP5, YPEL2, PCDHGB1, ZNF473, ABCG1, TOM1L1, CILK1, GOPC, DMRTC2, NCKAP5, ZFC3H1, OSBPL2, ELOVL2, GID8, ETV4, FOXH1,
PCDHGA9, BRD2, PHTF2, DRC5, PLA2G7, ANAPC11, STRIP2, NTM, KRT1, MANBA, DVL3, KDM5C, TMEM230, DMRTB1, C12orf42, KLHL30, SCYL2, SAT1, IER3, CDK5R2, RYR1, PIK3R6, CADPS2, RNF182, VPS33A,
PLEKHO1, SELENOS, APOL2, CGRRF1, CDKN1B, CDIN1, PPM1D, TAFA3, VGLL2, CHERP, GDF11, CBLN1, ISY1-RAB43, KNDC1, INPP5A, SACK1A, CASR, LDLRAD3, PAPPA2, MRPL24, HHEX, TMEM154, HAUS7, NREP, KCNJ9,
TSPAN15, TTLL3, G6PD, DPP10, SEPHS2, RAB5IF, NCAPD3, RHOD, CTBP2, CABLES1, DCTN5, NUMA1, PTPRC, TCF4, LMNB2, TNFSF12, LRCH1, OR52H1, CERCAM, HOXD3, SRCAP, HOXB9, DYRK1A, HPS4, DOCK9,
ST8SIA5, SAP130, PAX2, HMX2, MYO10, LRRK1, A2M, CBLL1, IWS1, SPATC1, TYSND1, BFAR, ENDOV, NXPH3, RAB34, PSEN2, ITGA6, TATDN3, ALOX5AP, ABHD3, CA7, NRG2, CKAP5, TLE3, FZD1,
PRPF38B, GABPB2, GNAO1, MGAT2, MNAT1, MRPL16, LIMD2, MARCHF4, ZCCHC8, INPP1, RPRD2, BMPR1A, ESAM, SEMA3G, CLDN5, HHIPL1, GATA3, KCNJ12, SLCO5A1, MEF2D, ASIC1, DCUN1D5, ARMH4, IFNK, RLF,
DNAJC3, PASK, PPP1R16B, NMNAT1, GPD1, ZBTB45, CA5A, HIF3A, MDGA2, FNBP1, TMEM135, AIFM3, IGFALS, SEMA7A, LUZP2, AGFG2, SOX14, FOXS1, SPATA20, LFNG, HSF1, ZNF467, STK35, B9D2, FSHR,
GCM1, SIL1, SCN1B, RNH1, COPB2, SP110, CSDC2, SMC6, HUNK, UNC13D, SLC71A2, PIP5K1C, ACAT1, CNPPD1, EEPD1, TST, POLE4, RCOR2, PIGK, SMC3, MYOD1, GAPT, RBMX, PTPRA, ARHGEF37,
GJD4, BMAL1, ADGRF2P, PUM2, BIRC2, ATF7IP, KMT2A, ZNF608, CHD2, INTS11, PRX, ANKRD40, FIZ1, ZMAT3, PTPN13, IPO5, HCN1, MSN, YIPF3, RHOU, HIPK3, PCDHGB4, STMN2, SAXO5, SYNE2,
IL21R, HCFC1R1, CUEDC1, AGBL1, RNASE12, MYH14, TUBGCP4, FOXK1, TPCN1, DPYSL4, ZNF865, SYVN1, RBBP4, DESI1, RBMS1, ATP1B2, VIM, CTSK, SPATA3, NFE2L3, PSORS1C2, LATS2, RAB3D, VASN, NBR1,
EPN3, NHSL1, ZNF445, THSD7A, C21orf91, ZNF787, ADPRHL1, RTEL1, WASF3, METTL5, SLC35E4, PRRT4, MBLAC2, PXYLP1, FBXO43, MATCAP1, NEB, RTTN, HYLS1, ANTXRL, PCDHGB7, LHX5, COX4I2, GLIPR1L2, PLCB3,
XKR7, RUNX1T1, FXN, GRIA4, STEEP1, UNC50, AGBL5, ZIC4, TOB2, TMX3, TBCCD1, JAGN1, EXOC6B, P2RX4, JARID2, HAAO, EPHA2, CCDC28B, TMEM86A, SFRP5, BRD10, ADCY4, EFR3A, SPTY2D1, KRT39,
PCDHGA3, GRM1, ST6GALNAC6, TOR3A, MRPL49, JSRP1, PLXNB2, PLXDC2, TMEM151B, CBR4, ARL11, HNRNPLL, MERTK, MYBPC1, PHLDB1, TAX1BP3, BLK, INPP5J, RNF112, GBF1, NFIX, DGCR2, MAZ, SCMH1, FBXL9P,
DIRAS2, ANO6, PRR16, SCFD1, OXNAD1, ITGA3, ZKSCAN2, GPR37L1, SLC35D1, ANK1, RDM1, DRG2, MRGPRF, NUDT21, COL5A3, HTRA3, DDIT3, SRSF7, SMC1A, GRM2, WNT7A, TEX2, ARRB1, STX1B, CRHR1,
TUSC2, NCOA1, MON1B, ROBO4, CACFD1, PHF8, RASSF3, PRCC, ATXN7, IL4R, SPATA46, CITED2, ING5, FURIN, C15orf61, ID2, NUFIP2, ABCD3, LRRC32, FREM1, SALL2, HACL2, FBXL5, HCN4, TBC1D8,
KHSRP, MPZ, RADIL, PRDX6, SPOP, TRIB1, CATSPER1, TUT7, BRF1, NFIB, GADD45A, TBKBP1, ZDHHC24, DLST, DGKG, PLPBP, WHRN, REC8, GNA13, UNC5C, RNASEH1, ZNF346, GANC, SOBP, KCNK4,
TMEM120A, KCNG4, EML5, PTGIS, NPR1, TMC3, CELSR1, CA5B, DHRS7B, NCF1, SYDE1, KCTD12, PROK2, OR4D5, C14orf93, RPSA, MOB4, CCL3L3, PCDHGA4, MLLT1, CAPN15, ICOS, SAMD14, OR1N2, HIPK1,
BDKRB1, ARK2N, GZMH, UBXN2B, C1QTNF12, UEVLD, SRRM4, PHF2, CCR8, ZDHHC18, DUS3L, SCNN1B, COTL1, GRID2IP, MFAP5, PARP1, PAX3, ORAI2, DNALI1, RETREG3, PITX3, TNNI2, CAMK2B, HOXC5, CHST14,
ITGA5, TAMM41, IGFBP5, AQP4, DNAJC28, PPARGC1B, TRIM29, GTF2H2, UNC5B, SNRNP40, PHKG1, FNIP2, KMT2C, PADI3, NHLRC3, MSI1, TFIP11, XAB2, RSPH6A, GFOD1, TBX4, FDXR, ZFAND5, POLRMT, ITGB3BP,
HBP1, TMEM260, CIMIP6, PXK, RRH, OR11L1, NEK1, PIGG, VARS2, ZP1, TRIM16, TKFC, CIC, IDE, SHOX2, MCCC2, IL36B, GDF7, ARHGAP28, MRTFB, CASZ1, ELL3, EML1, TMEM177, RASEF,
AADACL4, CCDC63, KIAA0232, CHCHD5, ABHD13, RAB20, FOSL1, UGGT2, CRYGB, RAMP2, ARHGEF19, MAP7D1, PNN, PLCB4, PYCR3, PLCXD3, PHYHIP, MEX3A, STK36, MFAP3L, RS1, ULK1, ACTR1B, TAB1, AASDH,
CRTC1, NPEPL1, GNAQ, IL13, MAP7D3, INSYN1, RIMS3, GOLPH3, SCO1, GLMN, PCDHB8, LAMTOR3, ANKDD1B, E2F7, TMEM94, SPMIP5, SLCO4A1, FOXO3, PVALB, DNMT1, SRL, PPP4R4, ZNF32, UBE2G1, SLC19A1,
PC, OTUD7B, RAB5C, QRSL1, TMEM234, ZNF385A, LRIG3, CTDSP1, SOS1, YBX2

Low expression (284):
FMO5, TFPI2, NAT1, FADS3, GCNT2, UBE2N, TSEN34, CLDN2, APCS, RPS27L, P2RY12, ASB7, KCTD4, APC, PLPP5, ACAA2, MTAP, GABRR1, FLJ22184, ZNF106, XPNPEP2, TUBB2A, GC, MAK, MFSD6L,
SRD5A1, CCR2, PLA2G1B, RPL8, APLP1, SFT2D2, PHLPP2, LRRC55, ADSS2, DYNLL1, NANS, S100PBP, SLC22A17, BHMT2, GPRASP3, AKAP13, SMURF1, DRC2, PPP1R12A, GABRG3, SNAPC2, PDGFD, CORO2A, HDAC3, LRP3,
ARF5, HNMT, SLC35F2, TCEAL9, MTNAP1, ZBTB21, SNX20, MACIR, ARMC2, KLHL21, NEURL1B, PRC1, MAFK, FTSJ3, GIMAP8, RPL5, SIPA1L2, THBS3, NOL3, HEATR6, FDPS, RABGAP1L, IDS, TRERF1, IPO4,
EEIG1, GPR176, FAM120A, RPS21, TMEM179, FIG4, EIPR1, COMTD1, LTO1, IQCH, TOR1AIP1, MINDY4, EMP1, OR2T8, DDHD1, PLK3, GALNTL6, CD300C, RAP1GDS1, CYTH2, DNAJC24, KRCC1, STXBP6, SLC13A1, MYL6B,
LENG9, ALDH3B1, ANGEL2, HOXA2, ANKRD46, ZC3H14, ENAH, PMEPA1, SPACA3, SYTL5, RALYL, FCER1G, PTPRN, PDLIM7, TRO, DRC3, PITHD1, RIC8A, SCOC, WDR47, MEST, HK1, TANGO2, SLC22A13, SNCA,
MATCAP2, TSHZ2, RALBP1, PCYOX1, ACTB, DRD5, DNAJC21, PLEKHM1, NTS, AP2M1, CDC25B, MATN2, GNB2, CSNK1G2, MAPK11, BNIP3L, CHRNA7, MEIG1, ZCCHC12, RPL6, CBX5, WDR6, NOL12, CDH8, ZDBF2,
TMC4, NXF1, RNF10, CD200, PPIA, SLIT2, PPID, RBM14, HGFAC, SLC1A1, BCL3, FSCN1, IGF1, KISS1R, ATP6V1H, FECH, CDKN2C, GFRA1, PPCDC, DENND4A, ATP6V1A, BMAL2, AMFR, FARS2, TLE1,
PTP4A3, SWI5, TSPAN3, FZD6, NSG2, POLD1, WDR35, RGS17, NEIL2, COL6A6, FCRL5, DEDD, CYP1A1, PI4KA, RPS27A, FXYD6, FBXL2, NADSYN1, CSTF2, TXNDC5, NT5DC1, CACNA2D4, NMT1, SSBP4, TNFAIP6,
SNTG1, WT1, ZNF773, C4orf33, PRPS1L1, PAOX, GOT1L1, PKN1, RTN3, NRG4, CAMTA1, ANKRD28, SNAPC1, RGS4, RPL7A, AGRN, DBNL, ACTL6B, ATP8B2, CASTOR2, MMACHC, GTF3C6, ZNF366, DMTN, CUL4B,
BTRC, RPS19, ASPM, PTP4A2, FAM171B, KCNJ2, DNAJB9, HSP90AB1, RFTN1, PNOC, AP1S1, CDC50A, BSCL2, IL21, RESP18, VIT, EMC9, ADRB1, SYN3, PDGFRL, ARMC6, TCEA2, DNAJC13, SYT4, SCARA5,
ATP6V0C, PCDH11X, CCDC32, SHISAL1, BMPR2, SLA2, SSR2, PNMA8B, AMOTL1, REG4, MFN2, GPR65, LRATD2, IRX3, AMPD2, TREX1, ANAPC2, CCDC184, ATG5, USP11, HGF, PLD3, EPCAM, SAP18, CNTN5,
SLITRK3, NECAB2, CARMIL3, RPS16, VWA3A, UQCRC1, MYL4, ELP3, RAC3
